# laryngeal cancer

Organism: Homo sapiens
Source: Harmonizome dataset GAD Gene-Disease Associations
Set type: disease
Association: gene-disease associations curated from genetic association studies
Measurement: genetic association by data aggregation from genome-wide association and other genetic association studies

disease cluster belonging to disease group cancer (Genetic Association Database)

Genes (9):
CYP1A1, CXCL12, GSTP1, EPHX1, CCND1, GSTM3, GSTM1, NAT2, GSTT1
